Organism: Mus musculus (genes given as human orthologs)
Source: Harmonizome dataset MPO Gene-Phenotype Associations
Set type: phenotype
Association: gene-phenotype associations from phenotyping studies of knockout mice
Measurement: association by various assays depending on phenotype

Genes (102):
ADAMTS1 APC ARID5B ATM BAX BRCA2 CBS CCDC169-SOHLH2 CCS CDK2 CDK6 CDKN1C CGA CSF1 CSF2 CYP19A1 CYP27B1 DAZ2 DAZAP1 DMC1 EGR1 ESR1 EWSR1 FADS2 FANCA
FANCC FANCD2 FANCM FIGLA FOXL2 FOXO3 FSHB FSHR FST FZD1 GADD45G GDF9 GJA1 GNRHR GPR149 HELQ HFM1 HSF2 IMMP2L KISS1 KISS1R KIT KITLG KL KPNA1
LATS1 LEPR LHB LHCGR LIN28A MAD2L2 MCM8 MCM9 MCPH1 MSH5 NBN NPC1 PABPC1L PCSK6 PCYT1B PGR PIN1 PRDM9 PRLR PROKR2 PROP1 PSMC3IP PTH2 RAD21L1 RANBP9
REC8 RSPO1 SELENBP1 SGPL1 SLX4 SMC1B SOD1 SPO11 SRY STRA8 SUN1 SYCE1 SYCE3 SYCP1 TAF4B TERB1 TEX12 TIAL1 TIPARP TP73 TRIP13 UBB VDR VGF ZC3HC1
ZFX ZGLP1

Gene set: abnormal ovarian follicle number
abnormal numbers of spheroid cell aggregations in the ovary (Mammalian Phenotype Ontology, MP_0008871)
Link: http://www.informatics.jax.org/searches/Phat.cgi?id=MP:0008871
